Organism: Homo sapiens
Source: Gene Ontology annotations
Aspect: biological process
Evidence codes: IDA direct assay; IEA electronic annotation; IGI genetic interaction; ISS sequence or structural similarity

Genes annotated directly (4):
- IL2 (interleukin 2): acts upstream of, IGI with IL10 (results in development of plasmablast) PMID:22962438
- IL10 (interleukin 10): acts upstream of, IGI with IL2 (results in development of plasmablast) PMID:22962438
- DDRGK1 (DDRGK domain containing 1): involved in, ISS; IEA
- XBP1 (X-box binding protein 1): involved in, IDA PMID:11460154

GO term: positive regulation of plasma cell differentiation
Any process that activates or increases the frequency, rate or extent of plasma cell differentiation.
Identifier: GO:1900100
Synonyms: up regulation of plasma cell differentiation; up-regulation of plasma cell differentiation; upregulation of plasma cell differentiation
Parent terms: is a positive regulation of immune effector process; is a positive regulation of B cell differentiation; is a positive regulation of immune response; is a regulation of plasma cell differentiation
Regulates: positively regulates plasma cell differentiation
